Organism: Homo sapiens
Source: ChEA3 tissue library, other lower GI
Content: genes co-expressed with the factor in samples of this tissue

Co-expressed genes (300):
KLHL12, ZC3H7A, UBP1, GSPT1, CDC16, HNRNPH2, UBQLN1, MAT2A, RAB10, UBA3, NFYA, PHF10, GRSF1, SLC71A2, CUL4A, PDIA3, ZMYND11, IPO8, ATP2C1, POGZ, ZNF146, PAIP1, AIDA, EIF5, TMED2,
SRSF6, USO1, AP3M1, FAM120A, PPP2CA, USP14, STRAP, SEPTIN2, AP1G1, IARS2, DDX42, YWHAQ, SACM1L, KDM1B, ATP6AP2, PUM2, OXSR1, WAC, RALGAPB, PITPNB, FOXJ3, EWSR1, ZNF664, EIF4G2, SLC71A1,
DDX5, RAB14, C2CD5, PPP3R1, MARCHF5, NIPA2, PDCD6IP, GTF3C4, NPEPPS, DDX47, TARBP1, FBXW2, LANCL1, CPOX, HNRNPK, HTATSF1, MCCC2, CUL3, YWHAG, RPRD1B, ETF1, CDC23, PAK2, CNOT6, SLC35B3,
WDR26, UBE2G1, ELP1, ORMDL1, SS18, CANX, ADNP, TNKS2, BICRAL, KDELR2, OTUD4, SYPL1, ATAD1, LYSET, DDX3X, BTBD1, PPP4R3A, FAM111A, GOLGA5, PPP3CB, ENOPH1, EXD2, BPNT2, OSBPL3, VANGL1,
TMED10, PAFAH1B1, SPIN1, FAM20B, RCOR1, HP1BP3, PTPN12, TMEM181, RCBTB1, HSP90B1, CNOT8, ZFAND5, G3BP2, PTPN11, CREBZF, HSPA4, PABIR2, SRP9, CD46, PPP1R8, TAB2, CSRNP2, XPO7, SNX1, TTC13,
XPR1, RANBP9, MSL1, DPY19L3, TFB2M, DLD, TAS2R5, NUP50, UXS1, IMPACT, MEX3C, ZBTB1, MAP3K7, URI1, OSBPL11, CCDC6, CLDN12, ZSCAN26, CREG1, SLC30A9, GOLPH3, ATPAF1, ZXDB, DESI2, SERINC3,
NEMP1, DHX15, RBM18, DARS2, POGLUT3, NSF, RAB1A, UBR7, MMUT, PRKAR1A, UBE4A, PLRG1, CBFB, RBL2, RPRD1A, KLHL9, ELOVL5, SF3B1, COPB2, TOMM70, NDFIP1, WDR11, ZKSCAN8, POLR2B, SLC7A6,
WDR75, SOS1, PAPOLA, EIF2A, YTHDC2, CSDE1, TMEM131, COPB1, CDC50A, ATMIN, MED23, PRRC1, PHKA1, CEP95, FAN1, FBXO11, RYK, SUPT7L, FBXO28, NSUN2, DCAF17, ZBTB2, DLAT, DCLRE1A, SRSF5,
FKTN, RNF38, AHSA2P, UBE2D3, RNF11, PRDM10, ITM2B, FHIP2A, LLNLR-285B5.1, MSL2, SLAIN2, LRP11, POGK, UBTD2, SAP30L, C5orf15, TENT2, PCMTD2, ZFP91, C5orf22, UBA5, GUF1, BMI1, MORF4L2, RABGGTB,
PPTC7, VAMP7, SLC66A3, NT5C2, RAB6A, ARMCX3, ZNF436, OGA, BTRC, GOLGA8N, AC005517.3, FZD6, HIBADH, MED14, TWF1, CUL2, UBE2J1, YWHAZ, ABCE1, TRMT1L, RB1, CLDND1, LONRF1, PPP2CB, CCDC47,
SRSF1, SARAF, ADAM10, NUP160, TM9SF2, TBC1D4, KLHL2, CAPRIN1, CYB5D1, ALKBH1, VAPB, ZFP62, SP1, MBTD1, RP11-111K18.1, MOSPD2, ZFP28, UBE2H, CTSO, TRIM37, PUS7, ZNF740, CGGBP1, ERLIN1, MSANTD2,
LMBR1, WDR48, ZBTB33, SLC35A5, MINPP1, ZC3H11A, RAB12, SCFD1, DMTF1, OGT, EFCAB14, RCOR3, DCAF1, IQCB1, PGM3, MORF4L1, IPO7, PRPF39, TASOR, CPNE3, TSEN15, MTMR1, SYNCRIP, NRAS, SMARCA5

Transcription factor: TFCP2 (transcription factor CP2)
